microRNA set: NONHSAG028411
Species: Homo sapiens
Database: miEAA, NPInter mature

microRNAs (16):
hsa-miR-19b-1-5p, hsa-miR-331-3p, hsa-miR-378f, hsa-miR-378i, hsa-miR-335-3p, hsa-miR-378h, hsa-miR-378a-5p, hsa-miR-7-2-3p, hsa-miR-378c, hsa-miR-378e, hsa-miR-378d, hsa-miR-125b-5p, hsa-miR-378b, hsa-miR-4319, hsa-miR-125a-3p, hsa-miR-422a
